autosomal recessive intellectual developmental disorder 7
Xenopus tropicalis, Alliance of Genome Resources disease annotations

An autosomal recessive intellectual developmental disorder that has material basis in homozygous mutation in the TUSC3 gene on chromosome 8p22.

Identifier: DOID:0081183
Synonyms: intellectual developmental disorder 22; INTELLECTUAL DISABILITY, AUTOSOMAL RECESSIVE 7; mental retardation, autosomal recessive 22; mental retardation, autosomal recessive 7; MRT22; MRT7
Parent terms: is a autosomal recessive intellectual developmental disorder
Evidence codes: IEA electronic annotation

Associated genes (1):
- tusc3 (tumor suppressor candidate 3): implicated via orthology, IEA based on TUSC3 (Hsa)
